iModulon: Cra iModulon
Species: Escherichia coli K-12 MG1655
Database: iModulonDB, dataset precise1k
Regulator: Cra
Function: Central carbon metabolism; glycolytic flux-dependent regulation via fructose sensing
Category: Uncharacterized
Overlap with the known regulon: precision 76%, recall 17%
Method: independent component analysis of an RNA expression compendium
Expression variance explained: 0.40%

Member genes:
- cra (b0080): DNA-binding transcriptional dual regulator Cra [Transcription]
- adhE (b1241): aldehyde-alcohol dehydrogenase [Energy production and conversion]
- ppsA (b1702): phosphoenolpyruvate synthetase [Carbohydrate transport and metabolism]
- gapA (b1779): glyceraldehyde-3-phosphate dehydrogenase A [Nucleotide transport and metabolism]
- psuG (b2165): pseudouridine-5'-phosphate glycosidase [Secondary metabolites biosynthesis, transport, and catabolism]
- psuK (b2166): putative pseudouridine kinase [Carbohydrate transport and metabolism]
- fruA (b2167): fructose-specific PTS multiphosphoryl transfer protein FruA [Carbohydrate transport and metabolism]
- fruK (b2168): 1-phosphofructokinase [Nucleotide transport and metabolism]
- fruB (b2169): fructose-specific PTS multiphosphoryl transfer protein FruB [Carbohydrate transport and metabolism]
- glk (b2388): glucokinase [Nucleotide transport and metabolism]
- fbaA (b2925): fructose-bisphosphate aldolase class II [Nucleotide transport and metabolism]
- pgk (b2926): phosphoglycerate kinase [Nucleotide transport and metabolism]
- epd (b2927): D-erythrose-4-phosphate dehydrogenase [Coenzyme transport and metabolism]
- nirB (b3365): nitrite reductase catalytic subunit NirB [Energy production and conversion]
- gpmM (b3612): 2,3-bisphosphoglycerate-independent phosphoglycerate mutase [Nucleotide transport and metabolism]
- pfkA (b3916): 6-phosphofructokinase I [Nucleotide transport and metabolism]
- fbp (b4232): fructose-1,6-bisphosphatase 1 [Carbohydrate transport and metabolism]
